# phagocytosis, engulfment

Organism: Canis lupus familiaris
Source: Gene Ontology annotations
Aspect: biological process
Evidence codes: IBA biological aspect of ancestor; IEA electronic annotation; ISS sequence or structural similarity

The internalization of bacteria, immune complexes and other particulate matter or of an apoptotic cell by phagocytosis, including the membrane and cytoskeletal processes required, which involves one of three mechanisms: zippering of pseudopods around a target via repeated receptor-ligand interactions, sinking of the target directly into plasma membrane of the phagocytosing cell, or induced uptake via an enhanced membrane ruffling of the phagocytosing cell similar to macropinocytosis.

Genes annotated directly (4):
- CDC42 (cell division cycle 42): involved in, ISS
- BIN2 (bridging integrator 2): involved in, IBA; IEA
- ARHGAP25 (Rho GTPase activating protein 25): involved in, IBA; IEA
- MYH9 (myosin heavy chain 9): involved in, IEA; ISS (has input collagen type I trimer)

Genes annotated directly: involved in, IEA (7):
- FCGR1A (Fc fragment of IgG receptor Ia)
- CLCN2 (chloride voltage-gated channel 2)
- HAVCR1 (hepatitis A virus cellular receptor 1)
- AIF1 (allograft inflammatory factor 1)
- ADGRB1 (adhesion G protein-coupled receptor B1)
- SH3BP1 (SH3 domain binding protein 1)
- MSR1 (macrophage scavenger receptor 1)

Further genes annotated to more specific terms (5):
- XKR8 (XK related 8)
- THBS1 (thrombospondin 1)
- LOC486082 (XK-related protein 6)
- XKR4 (XK related 4)
- XKR7 (XK related 7)

Identifier: GO:0006911
Parent terms: is a plasma membrane invagination; part of phagocytosis
Child terms with annotated genes: engulfment of apoptotic cell (6)
